Organism: Homo sapiens
Source: Enrichr library Rare Diseases AutoRIF Gene Lists
Set type: genes associated with a disease
Resource: https://amp.pharm.mssm.edu/geneshot/

Genes (9):
- SCT (secretin)
- SACS (sacsin molecular chaperone)
- BOK (BCL2 family apoptosis regulator BOK)
- BCR (BCR activator of RhoGEF and GTPase)
- KY (kyphoscoliosis peptidase)
- SRI (sorcin)
- BOLL (boule RNA binding protein)
- GAL (galanin and GMAP prepropeptide)
- MAL (mal, T cell differentiation protein (MAL blood group))

Set: Laryngocele
